GO term: protein localization to mitotic spindle
Species: Macaca mulatta
Database: Gene Ontology annotations
Description: A process in which a protein is transported to, or maintained in, a location within a mitotic spindle.
Identifier: GO:1902480
Synonyms: protein localisation in mitotic spindle; protein localisation to mitotic spindle; protein localization in mitotic spindle
Parent terms: is a protein localization to microtubule cytoskeleton
Aspect: biological process
Evidence codes: IEA electronic annotation

Genes annotated directly (1):
- MAPRE1 (microtubule associated protein RP/EB family member 1): involved in, IEA
